Organism: Homo sapiens
Source: Gene Ontology annotations
Aspect: biological process
Evidence codes: IBA biological aspect of ancestor; IDA direct assay; IEA electronic annotation

Genes annotated directly (4):
- GRM5 (glutamate metabotropic receptor 5): involved in, IEA
- NUP155 (nucleoporin 155): involved in, IBA
- NUP54 (nucleoporin 54): involved in, IBA
- TMEM147 (transmembrane protein 147): involved in, IDA PMID:32694168

GO term: protein localization to nuclear inner membrane
A process in which a protein is transported to, or maintained in, a location within the nuclear inner membrane.
Identifier: GO:0036228
Parent terms: is a protein localization to membrane; is a protein localization to nuclear envelope
